Set: Desmopressin
Species: Homo sapiens
Database: Harmonizome dataset HMDB Metabolites of Enzymes
Description: A synthetic analogue of vasopressin in which 3-mercaptopropionic acid replaces the cysteine residue at position 1 and D-arginine replaces the residue at position 8. An antidiuretic, it increases urine concentration and decreases urine production, and is used (usually as the trihydrate of the acetic acid salt) to prevent and control excessive thirst, urination, and dehydration caused by injury, surgery, and certain medical conditions. It is also used in the diagnosis and treatment of cranial diabetes insipidus and in tests of renal function. (Chemical Entities of Biological Interest Ontology, CHEBI_4450)
Link: http://www.hmdb.ca/metabolites/HMDB14260
Set type: metabolite
Association: protein-metabolite associations by manual literature curation
Measurement: association by literature curation

Genes (5):
AVPR1A, PTGS2, AVPR1B, PTGS1, AVPR2
